Gene list: TCB3
Species: Saccharomyces cerevisiae
Database: YeastEnrichr library PPI Hubs BioGRID 2018
Set type: interaction partners of the named gene

Genes (83):
- SFK1 (Sfk1p)
- PDR12 (ATP-binding cassette multidrug transporter PDR12)
- INA1 (Ina1p)
- SWM1 (Swm1p)
- AIM4 (Aim4p)
- PIS1 (CDP-diacylglycerol--inositol 3-phosphatidyltransferase)
- HNM1 (Hnm1p)
- WSC2 (Wsc2p)
- HXT5 (hexose transporter HXT5)
- FLC1 (flavin adenine dinucleotide transporter)
- UBP3 (mRNA-binding ubiquitin-specific protease UBP3)
- YLR326W (uncharacterized protein)
- PLM2 (Plm2p)
- RPP0 (60S ribosomal protein uL10 RPP0)
- PST2 (flavodoxin-like fold family protein)
- HHT2 (histone H3)
- PUF2 (Puf2p)
- TOM1 (E3 ubiquitin-protein ligase TOM1)
- RSN1 (Rsn1p)
- FMP45 (Fmp45p)
- CBC2 (nuclear cap-binding protein subunit CBC2)
- PEX29 (Pex29p)
- YBL029C-A (uncharacterized protein)
- MID2 (Mid2p)
- BFR1 (Bfr1p)
- FTR1 (high-affinity iron permease FTR1)
- HSP30 (Hsp30p)
- YOR1 (ATP-binding cassette transporter YOR1)
- MLP2 (Mlp2p)
- PGK1 (phosphoglycerate kinase)
- HSP104 (chaperone ATPase HSP104)
- SBP1 (Sbp1p)
- VHT1 (Vht1p)
- TMA108 (Tma108p)
- TPO2 (spermine transporter)
- OSH7 (oxysterol-binding protein related protein OSH7)
- MUP1 (Mup1p)
- DSN1 (MIND complex subunit DSN1)
- TCB3 (Tcb3p)
- DRS2 (aminophospholipid-translocating P4-type ATPase DRS2)
- DIP5 (dicarboxylic amino acid permease)
- RPS17A (40S ribosomal protein eS17 RPS17A)
- SPC1 (signal peptidase complex subunit SPC1)
- RPL4B (60S ribosomal protein uL4 RPL4B)
- DHH1 (DExD/H-box ATP-dependent RNA helicase DHH1)
- SCS2 (phosphatidylinositol-binding protein SCS2)
- TCB2 (tricalbin)
- PEX30 (peroxisome biogenesis protein)
- NAB2 (mRNA-binding protein NAB2)
- MEP1 (ammonium permease MEP1)
- HXT2 (hexose transporter HXT2)
- HHT1 (histone H3)
- RPN11 (proteasome regulatory particle lid subunit RPN11)
- RPL1A (60S ribosomal protein uL1 RPL1A)
- RPL16A (60S ribosomal protein uL13 RPL16A)
- SCP160 (Scp160p)
- CBR1 (cytochrome-b5 reductase)
- DUR3 (Dur3p)
- DPM1 (dolichyl-phosphate beta-D-mannosyltransferase)
- RIM1 (Rim1p)
- TPO1 (polyamine transporter TPO1)
- PDC1 (indolepyruvate decarboxylase 1)
- RPL28 (60S ribosomal protein uL15 RPL28)
- SNQ2 (ATP-binding cassette transporter SNQ2)
- WSC3 (Wsc3p)
- ISW1 (chromatin-remodeling ATPase ISW1)
- ITR1 (myo-inositol transporter ITR1)
- QDR2 (cation transporter)
- CSE4 (centromeric DNA-binding histone H3-like protein CSE4)
- HXT1 (hexose transporter HXT1)
- TPO3 (spermine transporter)
- BNI1 (formin BNI1)
- RPL4A (60S ribosomal protein uL4 RPL4A)
- SAM50 (SAM complex subunit SAM50)
- URN1 (Urn1p)
- RFS1 (flavodoxin-like fold family protein)
- DNF1 (aminophospholipid-translocating P4-type ATPase DNF1)
- SAC1 (phosphatidylinositol-3-phosphatase SAC1)
- SDS23 (Sds23p)
- FLC2 (flavin adenine dinucleotide transporter FLC2)
- SSC1 (Hsp70 family ATPase SSC1)
- TCB1 (tricalbin)
- TMA46 (translation machinery-associated protein TMA46)
